# ZNF683 (zinc finger protein 683)

Organism: Homo sapiens
Source: ChEA3 tissue library, heart
Content: genes co-expressed with the factor in samples of this tissue

Co-expressed genes (300):
CD8B, FCRL6, CD3D, IGHV2-70, CD8A, GNLY, TRGC2, GZMH, HLA-DPB1, SIRPG, KIR3DL1, CXCL9, MT-CO3, DCANP1, GSDMC, CD2, SH2D1A, HLA-DRA, HPCAL4, IFI6, RP11-1094M14.8, TRBC1, GZMB, ATP5F1AP1, WDR62,
DPT, HLA-DMA, ITGB7, NKG7, PSMA8, XCL2, CRYM, CD5, HLA-DPA1, CMA1, NAPSB, GZMM, IGKV1-9, CLECL1, CD40LG, FABP3P2, TRBV4-1, CTSW, HLA-DMB, TRGC1, CTSG, PEBP4, CD74, CD52, RP11-178C3.1,
MT-ATP6, ICOS, IGHV3-15, SCN4B, CCL17, TIFAB, SCN1B, HLA-B, CYP1A1, FCER1A, KCNK17, SLC30A2, TRGV10, CTSLP1, TMC8, HLA-A, CCL4, NDUFB3, VWC2, GZMA, GZMK, CD300LB, NEU4, RTP4, PHYH,
GPT, RP11-386I14.2, ATP5ME, IGKV1D-33, CTD-2587H24.4, IGLV3-21, CD1C, RP11-555H23.1, ACSS1, C1QTNF2, ADSS1, TACC1P1, MTND1P15, SMOC2, CH17-262H11.1, CPA3, MCEE, NDUFA1, C5orf58, CCL4L2, MB, HLA-DRB1, PAQR9, TNFSF10, SMCO1,
IGLV7-46, GIMAP7, PRR23D2, C11orf21, TPPP, KRT27, TRAT1, NRN1, PRUNE1P1, AC005300.5, RP11-120B7.1, RPL3L, TPPP3, RP11-34P1.2, GAGE12J, PRR23D1, MPZ, HLA-DOA, IGKV3-7, XXBAC-BPG248L24.12, IGHV3-7, ATP5IF1, SIT1, BDH1, GIMAP1-GIMAP5,
IGHV3-49, MTND4P12, CXCR3, FNDC5, COXFA4, EFCC1, GGTA1P, SLC25A4, NDUFS3, CNBD1, HLA-DQA2, TRBV19, COQ10A, TPSAB1, COX14, RERGL, IFI44, HR, GS1-410F4.5, HLA-DRB3, CLIC6, CH17-212P11.4, TRBV20-1, MTATP6P1, IGHV1-46,
PLXDC1, FABP3, TRBV9, CH17-224D4.2, ANKRD65, ATP5PO, CH17-60O17.7, CTD-2021A8.2, SLC25A11, ACAT1, MT-ND3, CCL24, ECRG4, MTND1P2, LSP1, GNG7, NDUFB4P12, IGKV1-27, RP11-192C21.1, TEX47, USHBP1, LCNL1, UQCC5, CLEC9A, IRF5,
HSF4, TMPRSS5, RP11-701B6.1, FASLG, CLEC4A, EIF1AY, LAIR2, MYT1, SLC9A3P3, RPS16P9, NDUFC1, UQCRH, NDUFB10, CCR5, ZDHHC11B, TOMM20P2, TMEM38A, COQ3, DDO, NDUFS4, F3, SUCLG1, KRT16P6, RP11-295P22.3, TCAP,
AIF1, ATP5PF, SDHB, CMPK2, RP4-742C19.12, AC233755.1, TMEM273, LDHD, CA4, MEOX1, RP11-23E10.4, S100A1, MPC1, CES5A, CBX7, RPL21P116, SGSM1, CLEC4GP1, IGHV3-13, UQCRQ, AC141272.1, MT-ND6, CH507-9B2.3, RNASE1, MTND2P21,
KLRF1, IGHV1OR15-1, RP11-294C11.4, AGAP2, TOMM6, ASB10, TRAV12-3, UQCRB, IGLV2-8, MRPL33, LYRM9, RP11-321A17.3, ADGRE4P, TNFRSF14, DBI, IGLV3-9, GOT1, C14orf180, MRPL16, CIMAP1B, CTD-2545G14.7, AC013470.6, SEMA3G, FXYD1, PTPRCAP,
CKMT2, SGCG, HCG4P11, GAGE12F, GAGE12G, OR6C2, RASSF4, IGKV1-6, HINT2, FEM1AP4, DPRXP4, TRDV1, NDUFA8, NDUFS2, CHCHD10, HSD17B8, MTCYBP16, TPCN1, ARHGEF15, GSN, ATP5MJ, CH17-8C20.5, CSF1R, EIF4EBP3, DTHD1,
MGLL, RP11-481H12.1, TRPC2, SLC6A1, RP11-234B24.6, KIR2DL1, FN3K, IGHV3-48, RP11-126O22.9, IGHV4-34, BTNL9, GHITM, RP5-1052I5.2, UQCRC2, HHATL, NDUFB8, RP11-126O22.1, EIF4A2P3, COX4I2, TNFRSF4, ANGPTL2, ADHFE1, HJV, CLEC3B, RP11-411B10.8
